Organism: Mus musculus
Source: miEAA, GO Annotations indirect mature

microRNAs (34):
- mmu-miR-185-5p
- mmu-miR-466a-5p
- mmu-miR-466f-3p
- mmu-miR-669m-3p
- mmu-miR-466p-5p
- mmu-miR-804
- mmu-miR-155-5p
- mmu-miR-532-5p
- mmu-miR-27b-3p
- mmu-miR-466d-5p
- mmu-miR-709
- mmu-miR-9-5p
- mmu-miR-466h-5p
- mmu-miR-466e-5p
- mmu-miR-1187
- mmu-miR-466n-5p
- mmu-miR-466i-5p
- mmu-miR-669m-5p
- mmu-miR-297a-5p
- mmu-miR-466l-5p
- mmu-miR-136-5p
- mmu-miR-466m-5p
- mmu-miR-3473a
- mmu-miR-511-5p
- mmu-miR-1927
- mmu-miR-882
- mmu-miR-183-5p
- mmu-miR-142a-3p
- mmu-miR-466n-3p
- mmu-miR-26a-5p
- mmu-miR-466j
- mmu-miR-467f
- mmu-miR-298-5p
- mmu-miR-466k

microRNA set: maternal process involved in parturition (GO:0060137)
